Disease: primary autosomal recessive microcephaly 7
Species: Homo sapiens
Database: Alliance of Genome Resources disease annotations
Description: A primary autosomal recessive microcephaly that has material basis in homozygous or compound heterozygous mutation in the STIL gene on chromosome 1p33.
Identifier: DOID:0070278
Synonyms: MCPH7; STIL-related condition
Parent terms: is a autosomal recessive primary microcephaly
Evidence codes: IAGP association of genotype and phenotype

Associated genes (1):
- STIL (STIL centriolar assembly protein): implicated, IAGP
